PRPF3
Homo sapiens, Harmonizome dataset Pathway Commons Protein-Protein Interactions

pre-mRNA processing factor 3. The removal of introns from nuclear pre-mRNAs occurs on complexes called spliceosomes, which are made up of 4 small nuclear ribonucleoprotein (snRNP) particles and an undefined number of transiently associated splicing factors. This gene product is one of several proteins that associate with U4 and U6 snRNPs. Mutations in this gene are associated with retinitis pigmentosa-18. [provided by RefSeq, Jul 2008] (NCBI Entrez Gene Database, 9129)

Link: http://www.ncbi.nlm.nih.gov/gene/9129
Set type: interacting protein
Association: protein-protein associations from low-throughput or high-throughput protein-protein interaction data
Measurement: association by data aggregation

Genes (1406):
AARS1, ABCE1, ABCF1, ABCF3, ABLIM3, ACAT1, ACLY, ACO2, ACOT9, ACP1, ACSM3, ACTB, ACTC1, ACTL6A, ACTN4, ACTR1A, ACTR2, ACTR3, ADAMTSL4, ADD3, ADGRV1, ADNP, ADSL, AFDN, AFG2A,
AGBL1, AHNAK, AIFM1, AIMP1, AIMP2, AK2, AKAP1, AKAP7, AKAP8, AKR7A2, ALDH18A1, ALDOA, ALG3, ALYREF, ANAPC1, ANAPC2, ANAPC7, ANKHD1, ANKRD17, ANLN, ANP32B, ANXA1, ANXA11, ANXA2, ANXA7,
AP1B1, AP2A1, AP2M1, AP2S1, APC, APOE, APRT, ARCN1, ARF5, ARFIP1, ARGLU1, ARHGEF1, ARHGEF17, ARHGEF2, ARHGEF4, ARHGEF6, ARHGEF7, ARID1A, ARL2, ARPC3, ASPH, ATAD3A, ATP5F1A, ATP5F1B, ATP5F1C,
ATP5F1D, ATP5ME, ATP5PB, ATP5PD, ATXN2L, AURKB, AXIN1, BACH1, BANF1, BAZ1A, BBS9, BCAS2, BCLAF1, BID, BLVRB, BMS1, BOLA2, BRD2, BRD4, BRD7, BRD8, BTAF1, BUB1, BUB1B, BUB3,
BUD13, BYSL, BZW1, C19orf53, C1QBP, CACYBP, CAD, CALML3, CAMK2G, CAMSAP2, CAMSAP3, CAPG, CAPN1, CAPNS1, CAPRIN1, CAPZA1, CAPZB, CARD10, CAVIN1, CAVIN3, CBL, CBX3, CCAR1, CCDC77, CCDC85B,
CCDC86, CCNB1, CCNT1, CCT2, CCT3, CCT4, CCT5, CCT6A, CCT7, CCT8, CD2AP, CD2BP2, CDC14A, CDC16, CDC20, CDC23, CDC27, CDC42, CDC42EP1, CDC5L, CDC73, CDK1, CDK13, CDK17, CDK2,
CDK2AP1, CDK9, CDKN2AIP, CELF1, CELF2, CEP250, CFL1, CHCHD1, CHCHD3, CHD1L, CHD4, CHD8, CHEK1, CHERP, CHLSN, CHMP2A, CHMP4B, CHTF18, CILK1, CIRBP, CKAP4, CKAP5, CKB, CLASP1, CLASP2,
CLIC1, CLINT1, CLTA, CLTC, CMSS1, CNBP, CNOT1, CNOT10, CNOT12, CNOT3, CNP, COASY, COL17A1, COLGALT1, COPA, COPB1, COPB2, COPG1, COPG2, COPRS, COPS5, CORO1C, CPSF1, CPSF2, CPSF3,
CPSF6, CPSF7, CPT1A, CRKL, CROCC, CRYBG1, CSDE1, CSE1L, CSNK1A1, CSNK1D, CSNK1E, CSNK2A1, CSNK2B, CSTF1, CSTF3, CTCF, CTNNA1, CTNNB1, CTNNBL1, CTNND1, CTSD, CTSH, CTTN, CUL1, CUL2,
CUL3, CUL4A, CUL4B, CUL5, CWC15, CYCS, DAP3, DARS1, DAZAP1, DBN1, DBR1, DCP1A, DCP1B, DCTN2, DDB1, DDOST, DDRGK1, DDX1, DDX17, DDX18, DDX19A, DDX19B, DDX21, DDX23, DDX24,
DDX27, DDX28, DDX39A, DDX39B, DDX3X, DDX41, DDX42, DDX47, DDX5, DDX50, DDX51, DDX54, DDX56, DDX6, DECR1, DEPDC7, DHCR24, DHX15, DHX16, DHX30, DHX38, DHX9, DIAPH1, DIAPH3, DIDO1,
DIS3, DKC1, DMAP1, DNAJA1, DNAJC13, DNAJC7, DNAJC9, DNM1L, DNM2, DNMT1, DOCK5, DOCK8, DPY30, DRG1, DSP, DTX3L, DTYMK, DVL2, DVL3, DYNC1H1, DYNC1LI1, DYNC1LI2, DYNLL2, DYRK1B, EBNA1BP2,
ECT2, EDC3, EDC4, EEF1A1, EEF1A2, EEF1B2, EEF1D, EEF1G, EEF2, EFTUD2, EHD1, EHD4, EHHADH, EHMT1, EIF2A, EIF2B4, EIF2D, EIF2S1, EIF2S3, EIF3A, EIF3B, EIF3C, EIF3D, EIF3E, EIF3F,
EIF3G, EIF3H, EIF3I, EIF3K, EIF3L, EIF3M, EIF4A1, EIF4A2, EIF4A3, EIF4B, EIF4E, EIF4E2, EIF4G1, EIF4G2, EIF4H, EIF5B, ELAVL1, ELF2, ELP1, EMD, EMG1, ENAH, ENKD1, EPB41L1, EPB41L3,
EPN1, EPPK1, EPRS1, EPS15, EPS15L1, EPS8L2, ERAL1, ERCC1, ERCC4, ERCC6L, ERI2, ERLIN1, ESD, ESF1, ESYT1, ESYT2, ETF1, ETV6, EWSR1, EXOC2, EXOC4, EXOC5, EXOC7, EXOSC10, EXOSC4,
EXOSC5, EXOSC6, EXOSC9, FABP4, FAF1, FAM110B, FAM120A, FANCD2, FANCI, FAR1, FARSB, FASN, FASTKD2, FBL, FEN1, FERMT1, FERMT3, FGFBP1, FHOD1, FIP1L1, FKBP4, FLII, FLNA, FLNB, FLNC,
FLOT1, FMR1, FRA10AC1, FRG1, FSCN1, FUBP1, FUBP3, FUS, FXR1, FYTTD1, G3BP1, G3BP2, GALK1, GANAB, GAPDH, GAR1, GART, GATAD2A, GCN1, GEMIN4, GEMIN5, GEMIN6, GFPT1, GIPC1, GLRX3,
GMPS, GNAI3, GNAS, GNB1L, GNB3, GNL2, GNL3, GOLGA7, GOLGB1, GP1BB, GPATCH4, GPHN, GPS2, GRB2, GRIA4, GRWD1, GSDME, GSK3B, GSTK1, GSTP1, GTF2B, GTF2I, GTF3C1, GTF3C2, GTF3C4,
GTF3C5, GTPBP1, GTPBP10, GTPBP3, GULP1, H1-1, H1-10, H1-2, H1-3, H1-4, H1-5, H2AX, H2BC13, H2BC21, H3-4, H4C6, HACD3, HADHA, HADHB, HARS1, HARS2, HAUS7, HBA2, HBE1, HBG1,
HBG2, HBS1L, HBZ, HCFC1, HDAC1, HDAC2, HDLBP, HEATR1, HELLS, HERC1, HEXIM1, HIC2, HIP1, HIP1R, HIRA, HK2, HLTF, HMGA1, HMGB2, HMMR, HNRNPA0, HNRNPA1, HNRNPA2B1, HNRNPA3, HNRNPAB,
HNRNPC, HNRNPD, HNRNPDL, HNRNPF, HNRNPH1, HNRNPH3, HNRNPK, HNRNPL, HNRNPM, HNRNPR, HNRNPU, HNRNPUL1, HNRNPUL2, HP1BP3, HPSE, HSD17B10, HSD17B4, HSP90AA1, HSP90AB1, HSP90B1, HSPA12A, HSPA1B, HSPA5, HSPA6, HSPA8,
HSPA9, HSPB1, HSPD1, HSPE1, HUWE1, IARS1, IFI16, IGF2BP1, IGF2BP2, IGF2BP3, IGF2R, IGHG1, ILF2, ILF3, IMMT, IMP3, IMPDH2, INPPL1, INTS1, INTS3, INTS6, INTS8, IPO5, IPO7, IPO9,
IQCB1, IQGAP1, IQGAP3, IQSEC1, IST1, ITGA5, ITPK1, ITSN2, JCAD, JUP, KANSL1, KARS1, KCTD12, KDM1A, KDM5B, KHDRBS1, KHSRP, KIDINS220, KIF11, KIF21A, KIF2C, KIF4A, KLHL40, KNL1, KPNA2,
KPNB1, KRT16, KRT19, KRT2, KRT31, KRT33B, KRT34, KRT6A, KRT8, KRT81, KRT85, KRT9, LAD1, LAGE3, LAMA5, LARP1, LARP4, LARP7, LARS1, LAS1L, LDHA, LENG9, LGALS1, LGALS7B, LIG3,
LIMA1, LIMS1, LIN28A, LMNA, LMNB1, LMNB2, LMO7, LONP1, LRPPRC, LRRC1, LRRC15, LRRC40, LRRC59, LRRFIP2, LRWD1, LSM1, LSM2, LSM3, LSM4, LSM6, LSM7, LSR, LYAR, LYN, LYPLA1,
LYPLA2, LZTS2, MACF1, MACROD1, MACROH2A1, MAD1L1, MAGEE2, MAGOH, MAGT1, MAP2, MAP2K4, MAP2K7, MAP4, MAP7, MAPK1, MAPRE1, MARK2, MARS1, MARVELD2, MATR3, MBNL1, MCM2, MCM3, MCM4, MCM5,
MCM6, MCM7, MDN1, ME2, MED1, MED12, MED12L, MED16, MED4, MELK, MEMO1, MEPCE, MFAP1, MGME1, MICU1, MICU2, MIF, MIOS, MMS19, MOGS, MPHOSPH10, MPHOSPH6, MPP2, MRE11, MRM1,
MRM3, MRPL11, MRPL12, MRPL15, MRPL18, MRPL19, MRPL40, MRPL41, MRPL43, MRPL48, MRPL9, MRPS12, MRPS14, MRPS15, MRPS16, MRPS17, MRPS18B, MRPS18C, MRPS2, MRPS23, MRPS26, MRPS27, MRPS28, MRPS31, MRPS34,
MRPS35, MRPS7, MRPS9, MRTO4, MSH2, MSH6, MTA2, MTA3, MTDH, MTFMT, MTHFD1, MTREX, MVP, MYBBP1A, MYH2, MYH4, MYH9, MYL6, MYO15B, MYO18A, MYO1C, N4BP2L2, NAA15, NAA38, NACA,
NACC1, NAE1, NAP1L1, NAPA, NARF, NARS1, NAT10, NBN, NCAPD2, NCAPD3, NCAPH, NCOR1, NDC80, NDUFA2, NDUFS1, NDUFS3, NEDD8, NELFB, NELFE, NF1, NFKB2, NIBAN2, NIPBL, NIPSNAP1, NKAP,
NNT, NOA1, NOC2L, NOC3L, NOC4L, NOL8, NOLC1, NOM1, NONO, NOP14, NOP16, NOP2, NOP53, NOP56, NOP58, NOP9, NPM1, NQO1, NRF1, NRG1, NSF, NSUN2, NSUN5, NTPCR, NUCLEOLIN,
NUDC, NUDT21, NUF2, NUP107, NUP155, NUP188, NUP210, NUP214, NUP88, NUP93, NUSAP1, OGT, ORC2, ORC3, OTUD4, OXSR1, PA2G4, PABPC1, PABPC4, PABPN1, PAFAH1B3, PAICS, PAK4, PARP1, PARVA,
PARVB, PATL1, PCBP1, PCBP2, PCM1, PCMT1, PCMTD2, PCNA, PCNT, PDCD10, PDCD6, PDCD6IP, PDCD7, PDHA1, PDLIM7, PELO, PES1, PFDN1, PFDN2, PFDN4, PFDN5, PFDN6, PFKL, PFKM, PFKP,
PFN1, PGAM2, PGAM5, PHB1, PHB2, PHF5A, PHGDH, PI4KA, PIAS1, PIAS2, PICALM, PIK3R2, PIMREG, PIN1, PKN2, PKP2, PKP3, PLCD3, PLEC, PLK1, PLOD3, PLRG1, PMVK, PNN, PNO1,
PNP, PNPLA6, POLD1, POLDIP3, POLR1A, POLR1C, POLR1G, POLR2A, POLR2B, POLR2C, POLR2D, POLR2E, POLR2H, POLR2I, POLR3C, POLR3D, POLR3E, POLRMT, POP1, PPA1, PPAN, PPFIA1, PPIA, PPID, PPIG,
PPIH, PPIL1, PPM1D, PPP1CA, PPP1CB, PPP1CC, PPP1R10, PPP1R12A, PPP2R1A, PPT1, PRCC, PRDX1, PRDX2, PRDX6, PRKCD, PRKDC, PRMT1, PRMT5, PRP4K, PRPF19, PRPF31, PRPF4, PRPF6, PRPF8, PRRC2C,
PSMA1, PSMA4, PSMA7, PSMB1, PSMB2, PSMC1, PSMC2, PSMC3, PSMC4, PSMC5, PSMC6, PSMD1, PSMD11, PSMD12, PSMD13, PSMD2, PSMD3, PSMD9, PSME3, PSPC1, PSTPIP2, PTBP1, PTBP2, PTBP3, PTCD3,
PTGES3, PTPN11, PTPN23, PTRH2, PUF60, PUM1, PUM3, PUS1, PYCR1, PYCR3, QARS, QKI, RAB10, RAB35, RAC1, RAC2, RACGAP1, RACK1, RAD18, RAD50, RALY, RAN, RANBP1, RANBP2, RANGAP1,
RAP1B, RAP2B, RARS1, RARS2, RAVER1, RB1CC1, RBBP4, RBBP5, RBBP7, RBM14, RBM15, RBM17, RBM19, RBM25, RBM26, RBM27, RBM3, RBM39, RBM4, RBM42, RBM45, RBM7, RBMS1, RBMX, RCC1,
RCC2, RCOR1, RECQL, RFC2, RFC3, RFC4, RFC5, RFX1, RFX5, RGS7, RIF1, RMP64, RNF130, RNF17, RNF32-DT, RNF40, RNPC3, RNPS1, ROCK2, RPA1, RPF2, RPL10, RPL10A, RPL11, RPL12,
RPL13, RPL13A, RPL15, RPL17, RPL18, RPL18A, RPL19, RPL21, RPL22, RPL22L1, RPL23, RPL23A, RPL24, RPL26, RPL26L1, RPL27, RPL27A, RPL29, RPL3, RPL30, RPL31, RPL32, RPL35, RPL35A, RPL36,
RPL36A, RPL38, RPL4, RPL5, RPL6, RPL7, RPL7A, RPL8, RPLP0, RPLP1, RPLP2, RPN1, RPS10, RPS11, RPS12, RPS13, RPS14, RPS15, RPS15A, RPS16, RPS17, RPS18, RPS19, RPS2, RPS20,
RPS21, RPS23, RPS24, RPS25, RPS26, RPS27, RPS28, RPS29, RPS3, RPS3A, RPS4X, RPS5, RPS6, RPS6KA4, RPS6KB2, RPS7, RPS8, RPS9, RPSA, RRP12, RRP15, RRP36, RRP8, RRS1, RSL1D1,
RSRC2, RTCA, RTCB, RTRAF, RUVBL1, RUVBL2, RXRB, S100A10, S100A7, S100A8, SACK1D, SACK1H, SACS, SAR1B, SARS1, SART1, SART3, SCAF8, SCAP, SCN1A, SCN3A, SCRIB, SCYL2, SDAD1, SDCBP,
SDHA, SDHB, SEC23A, SEC24C, SEC31A, SEH1L, SELENBP1, SENP3, SEPTIN2, SEPTIN7, SEPTIN9, SERBP1, SETX, SF1, SF3A1, SF3A2, SF3A3, SF3B1, SF3B2, SF3B3, SF3B4, SF3B5, SFI1, SFPQ, SGPL1,
SHC1, SHMT2, SHROOM3, SIN3A, SIPA1L1, SLC1A3, SLC25A3, SLC25A5, SLC27A2, SLC2A1, SLC3A2, SLIRP, SLTM, SLU7, SMARCA4, SMARCA5, SMARCAD1, SMARCB1, SMARCC1, SMARCC2, SMARCD1, SMARCE1, SMC1A, SMC2, SMC3,
SMC4, SMCHD1, SMN2, SMNDC1, SNAPC4, SND1, SNIP1, SNRNP200, SNRNP27, SNRNP40, SNRNP48, SNRNP70, SNRPA, SNRPA1, SNRPB2, SNRPC, SNRPD1, SNRPD2, SNRPD3, SNRPE, SNRPF, SNRPN, SNTB2, SNU13, SNW1,
SNX12, SNX2, SNX3, SON, SOX15, SPATS2L, SPEN, SPTAN1, SPTBN1, SRBD1, SREK1, SRI, SRM, SRP14, SRP54, SRP68, SRP72, SRP9, SRPRA, SRPRB, SRRM1, SRRM2, SRSF1, SRSF11, SRSF2,
SRSF3, SRSF4, SRSF5, SRSF6, SRSF7, SRSF9, SSBP1, SSR4, SSRP1, SSUH2, ST6GAL2, STAB1, STAG2, STAT3, STAT5B, STIP1, STK24, STMN1, STOM, STON2, STRAP, STT3B, SUB1, SUGP2, SUGT1,
SUMO1, SUMO2, SUMO3, SUPT16H, SYK, SYMPK, SYNCRIP, SYNE1, TAF15, TAF5L, TAGLN2, TANC2, TARDBP, TARS1, TARS2, TBC1D15, TBL1XR1, TCERG1, TCF20, TCP1, TDRD5, TECR, TENT4A, TEX15, TFAM,
TFB2M, THAP1, THBS1, THRAP3, TIAL1, TJP1, TLN1, TLN2, TMEM109, TMEM214, TMEM33, TMOD3, TMPO, TMTC2, TNFAIP2, TNPO1, TOMM34, TOP1, TOP2A, TOX4, TP53, TPR, TPX2, TRAP1, TRIM21,
TRIM28, TRIM29, TRIM33, TRIM39, TRIP13, TRMT10C, TRMT112, TRMT1L, TRMT6, TRMT61A, TRRAP, TRUB1, TSG101, TSLIG3B, TSR1, TSR2, TTC7A, TTC9C, TTLL12, TUBA1C, TUBA4A, TUBB, TUBB4B, TUBB6, TUBG1,
TUBGCP2, TUBGCP3, TUBGCP4, TUFM, TUT1, TWF1, TXN, TXNL4A, TYMS, U2AF1, U2AF2, U2SURP, UBA5, UBA52, UBAP2L, UBC, UBE2M, UBE2N, UBE2NL, UBE2S, UBL4A, UBL5, UBN1, UBR4, UCHL5,
UCK2, UFL1, UMPS, UNC45A, UPF1, UPF2, USO1, USP10, USP15, USP24, USP39, USP4, USP7, UTP14A, UTP18, UTP23, UTP3, VAMP8, VAPA, VARS1, VASP, VBP1, VCAM1, VCL, VCP,
VDAC1, VDAC2, VIM, VIPAS39, VPS33A, VPS33B, VPS35, VPS36, VPS51, VSIG8, VTA1, WBP4, WDR18, WDR33, WDR36, WDR43, WRNIP1, WWOX, XIRP1, XPC, XPO1, XPO5, XRCC5, XRCC6, XRN2,
YARS1, YBX1, YBX3, YEATS4, YES1, YLPM1, YTHDF2, YWHAB, YWHAE, YWHAG, YWHAH, YWHAZ, ZBTB7C, ZC3H11A, ZC3H15, ZC3H18, ZC3H4, ZC3HAV1, ZC3HC1, ZCCHC10, ZCCHC3, ZCCHC8, ZFP91, ZFR, ZMAT5,
ZNF185, ZNF326, ZNF638, ZNF787, ZRANB2, ZYX
